GO term: neutrophil chemotaxis
Species: Danio rerio
Database: Gene Ontology annotations
Description: The directed movement of a neutrophil cell, the most numerous polymorphonuclear leukocyte found in the blood, in response to an external stimulus, usually an infection or wounding.
Identifier: GO:0030593
Parent terms: is a granulocyte chemotaxis; is a neutrophil migration
Aspect: biological process
Evidence codes: IBA biological aspect of ancestor; IDA direct assay; IEA electronic annotation; IGI genetic interaction; IMP mutant phenotype

Genes annotated directly (14):
- cxcl8b.1 (C-X-C motif chemokine ligand 8b, tandem duplicate 1): acts upstream of or within, IMP PMID:25445910; IMP PMID:25582859 | involved in, IBA
- pikfyve (phosphoinositide kinase, FYVE finger containing): involved in, IEA
- spint1a (serine peptidase inhibitor, Kunitz type 1 a): acts upstream of or within, IMP PMID:17881499
- s1pr4 (sphingosine-1-phosphate receptor 4): acts upstream of or within, IMP PMID:27399967
- nsmaf (neutral sphingomyelinase (N-SMase) activation associated factor): acts upstream of or within, IMP PMID:22802420
- itgb2 (integrin subunit beta 2): involved in, IBA
- cxcr2 (C-X-C motif chemokine receptor 2): involved in, IBA
- srp54 (signal recognition particle 54): acts upstream of or within, IMP PMID:28972538
- myd88 (MYD88 innate immune signal transduction adaptor): acts upstream of or within, IGI with il1b PMID:24835391; IMP PMID:24835391
- duox (dual oxidase): acts upstream of or within, IMP PMID:24842759
- trim33 (tripartite motif containing 33): acts upstream of or within, IMP PMID:28724755
- pik3cg (phosphatidylinositol-4,5-bisphosphate 3-kinase, catalytic subunit gamma): acts upstream of or within, IMP PMID:20159593
- cxcl8a (C-X-C motif chemokine ligand 8a): acts upstream of or within, IDA PMID:23219724; IMP PMID:23219724; IMP PMID:25445910; IMP PMID:27806130 | involved in, IBA
- il1b (interleukin 1, beta): acts upstream of or within, IGI with myd88 PMID:24835391; IMP PMID:24835391
